# Bhlhe22 (basic helix-loop-helix family, member e22)

Organism: Mus musculus
Source: DoRothEA
Confidence scale: A (highest, curated) to E (lowest, predicted from motifs or co-expression)

Confidence C, negative mode of regulation (21):
- Adam33 (a disintegrin and metallopeptidase domain 33)
- Adgra2 (adhesion G protein-coupled receptor A2)
- Aebp1 (AE binding protein 1)
- Aldh1a2 (aldehyde dehydrogenase family 1, subfamily A2)
- Ap3d1 (adaptor-related protein complex 3, delta 1 subunit)
- Arsb (arylsulfatase B)
- Baz2a (bromodomain adjacent to zinc finger domain, 2A)
- Cdyl (chromodomain protein, Y chromosome-like)
- Elf4 (E74 like ETS transcription factor 4)
- Gas7 (growth arrest specific 7)
- Igf1r (insulin-like growth factor I receptor)
- Kcnn3 (potassium intermediate/small conductance calcium-activated channel, subfamily N, member 3)
- Lsp1 (lymphocyte specific 1)
- Mylk (myosin, light polypeptide kinase)
- Pacs1 (phosphofurin acidic cluster sorting protein 1)
- Pcdhgc3 (protocadherin gamma subfamily C, 3)
- Plcl2 (phospholipase C-like 2)
- Ptprj (protein tyrosine phosphatase receptor type J)
- Sh3kbp1 (SH3-domain kinase binding protein 1)
- Spon2 (spondin 2, extracellular matrix protein)
- Syne2 (spectrin repeat containing, nuclear envelope 2)
